sarcomere organization (GO:0045214)
Caenorhabditis elegans, WormEnrichr library GO Biological Process AutoRIF Predicted zscore

Set type: genes predicted for the term from their co-expression with genes already linked to it

Genes (200):
act-3 acy-1 acy-3 alg-1 alp-1 apl-1 arrd-25 asd-2 atgp-1 attf-4 bam-2 bcl-11 blmp-1 C11E4.6 C14A4.12 C24A3.2 C35E7.2 C44C10.9 ccch-1 cest-16 clik-1 clip-1 cnb-1 cor-1 cpna-1
crtc-1 csnk-1 deb-1 dim-1 dlk-1 dmd-6 dnbp-1 dnj-24 dyc-1 dys-1 eat-16 egal-1 egl-13 egl-15 egl-19 egl-30 emb-9 ephx-1 eps-8 exc-7 F10G8.8 F11D5.1 F13C5.5 F14B8.5 F21C10.7
F33G12.6 F35A5.1 F35H10.10 F42C5.9 F42H10.3 F43B10.1 F44B9.2 F49E2.5 F53A10.2 F54E4.3 feh-1 fkh-9 fln-2 fos-1 frm-3 frm-5.1 frm-7 ftt-2 gar-3 gei-15 gid-2 gldi-9 gpb-1 gyg-1 hlb-1
hlh-30 hsp-12.2 hum-4 ifp-1 inx-1 inx-13 inx-5 ipp-5 jph-1 K09A9.6 K09F5.6 ketn-1 kin-2 kin-20 kin-29 kin-36 klp-3 kola-1 kvs-5 ldb-1 lec-2 let-2 lev-11 ltd-1 math-41
mca-2 mig-6 mlc-1 mlc-3 mtcl-1 mup-2 mvk-1 mxt-1 myo-1 myo-2 myo-6 ncx-2 nhl-1 nhr-1 nhr-3 nhr-31 nlf-1 nlg-1 pac-1 pat-12 pat-2 pat-4 pqn-18 pqn-62 pqn-89
ptb-1 ptp-1 ptp-4A2 ptr-12 R06A10.4 rei-2 rfip-1 rga-5 rrc-1 rsbp-1 saeg-1 sem-4 set-30 shn-1 slc-25A10 snf-11 soc-2 sorb-1 spv-1 sup-12 sup-37 T03G6.3 T13H5.1 T14B1.1 T19C3.4
T19D12.1 T21B6.3 T23E7.2 T23F2.2 T24B8.4 T28D6.4 tag-278 tag-343 tmc-2 tmem-24 tni-1 tns-1 tnt-3 tnt-4 tsp-15 ttbk-7 twk-18 twk-8 uig-1 unc-1 unc-112 unc-15 unc-36 unc-43 unc-52
unc-68 unc-70 unc-82 unc-83 unc-89 unc-95 unc-96 unc-97 vha-12 vha-13 vha-19 vha-3 vha-5 vha-8 W05B5.1 W05F2.4 W06H8.6 wdr-62 Y43F8B.1 Y44A6D.3 Y45F10B.13 Y97E10AR.1 zfh-2 ztf-27 zyx-1
